Phenotype: vegetative growth: normal rate (part 5 of 5)
Species: Candida albicans SC5314
Database: Candida Genome Database phenotype annotations
Description: Growth under standard culture conditions (liquid or solid media).

Genes whose perturbation gives this phenotype, continued:
- QCR9: null, homozygous diploid, classical genetics PMID:36923588
- RAD1: null, homozygous diploid, classical genetics PMID:37080389
- RAD16: repressible, homozygous diploid, large-scale survey, under repressive conditions PMID:34764269
- RAD18: null, homozygous diploid, systematic mutation set, liquid synthetic complete medium PMID:20543849
- RAD2: null, homozygous diploid, classical genetics PMID:37080389
- RAD32: null, homozygous diploid, systematic mutation set, liquid synthetic complete medium PMID:20543849
- RAD4: repressible, homozygous diploid, large-scale survey, under repressive conditions PMID:34764269
- RAD6: repressible, homozygous diploid, large-scale survey, under repressive conditions PMID:34764269
- RAM1 (protein farnesyltransferase): repressible, homozygous diploid, large-scale survey, under repressive conditions PMID:34764269
- RAS1: null, homozygous diploid, systematic mutation set, liquid synthetic complete medium PMID:20543849
- RAS2: null, homozygous diploid, classical genetics, on all carbon sources tested in both liquid and solid media PMID:36836315
- RAV2: null, homozygous diploid, systematic mutation set, liquid synthetic complete medium PMID:20543849
- RAX1: null, homozygous diploid, systematic mutation set, liquid synthetic complete medium PMID:20543849
- RAX2: null, homozygous diploid, systematic mutation set, liquid synthetic complete medium PMID:20543849
- RBD1: null, homozygous diploid, systematic mutation set, liquid synthetic complete medium PMID:20543849
- RBE1: null, homozygous diploid, systematic mutation set, liquid synthetic complete medium PMID:20543849
- RBF1: repressible, homozygous diploid, large-scale survey, under repressive conditions PMID:34764269
- RBR1: repressible, homozygous diploid, large-scale survey, under repressive conditions PMID:34764269
- RBR2: repressible, homozygous diploid, large-scale survey, under repressive conditions PMID:34764269
- RBR3: null, homozygous diploid, systematic mutation set, liquid synthetic complete medium PMID:20543849; repressible, homozygous diploid, large-scale survey, under repressive conditions PMID:34764269
- RBT1 (adhesin RBT1): repressible, homozygous diploid, large-scale survey, under repressive conditions PMID:34764269
- RBT4: null, homozygous diploid, systematic mutation set, liquid synthetic complete medium PMID:20543849
- RBT5: null, homozygous diploid, systematic mutation set, liquid synthetic complete medium PMID:20543849; repressible, homozygous diploid, large-scale survey, under repressive conditions PMID:34764269
- RCE1: null, homozygous diploid, systematic mutation set, liquid synthetic complete medium PMID:20543849; repressible, homozygous diploid, large-scale survey, under repressive conditions PMID:34764269
- RCK2 (serine/threonine protein kinase): repressible, homozygous diploid, large-scale survey, under repressive conditions PMID:34764269
- RCN1: repressible, homozygous diploid, large-scale survey, under repressive conditions PMID:34764269
- RCT1: repressible, homozygous diploid, large-scale survey, under repressive conditions PMID:34764269
- RDI1: null, homozygous diploid, systematic mutation set, liquid synthetic complete medium PMID:20543849; repressible, homozygous diploid, large-scale survey, under repressive conditions PMID:34764269
- REP1: repressible, homozygous diploid, large-scale survey, under repressive conditions PMID:34764269
- REV1: null, homozygous diploid, systematic mutation set, liquid synthetic complete medium PMID:20543849
- RFG1: null, homozygous diploid, systematic mutation set, liquid synthetic complete medium PMID:20543849; repressible, homozygous diploid, large-scale survey, under repressive conditions PMID:34764269
- RFX2: repressible, homozygous diploid, large-scale survey, under repressive conditions PMID:34764269
- RGA2: null, homozygous diploid, systematic mutation set, liquid synthetic complete medium PMID:20543849
- RGD1: null, homozygous diploid, systematic mutation set, liquid synthetic complete medium PMID:20543849
- RGS2: null, homozygous diploid, systematic mutation set, liquid synthetic complete medium PMID:20543849
- RHD3: repressible, homozygous diploid, large-scale survey, under repressive conditions PMID:34764269
- RHO2: repressible, homozygous diploid, large-scale survey, under repressive conditions PMID:34764269
- RHO3: null, homozygous diploid, systematic mutation set, liquid synthetic complete medium PMID:20543849
- RIM1: repressible, homozygous diploid, large-scale survey, under repressive conditions PMID:34764269
- RIM101: null, homozygous diploid, classical genetics, solid YPG medium PMID:18503007; null, homozygous diploid, systematic mutation set, liquid synthetic complete medium PMID:20543849
- RIM11: repressible, homozygous diploid, large-scale survey, under repressive conditions PMID:34764269
- RIM13: null, homozygous diploid, systematic mutation set, liquid synthetic complete medium PMID:20543849
- RIM15: repressible, homozygous diploid, large-scale survey, under repressive conditions PMID:34764269
- RIM20: repressible, homozygous diploid, large-scale survey, under repressive conditions PMID:34764269
- RIM9: null, homozygous diploid, systematic mutation set, liquid synthetic complete medium PMID:20543849; repressible, homozygous diploid, large-scale survey, under repressive conditions PMID:34764269
- RIO1: repressible, homozygous diploid, large-scale survey, under repressive conditions PMID:34764269
- RME1: repressible, homozygous diploid, large-scale survey, under repressive conditions PMID:34764269
- RMP1: repressible, homozygous diploid, large-scale survey, under repressive conditions PMID:34764269
- ROT2: repressible, homozygous diploid, large-scale survey, under repressive conditions PMID:34764269
- RPA34: repressible, homozygous diploid, large-scale survey, under repressive conditions PMID:34764269
- RPF1: repressible, homozygous diploid, large-scale survey, under repressive conditions PMID:34764269
- RPN10: repressible, homozygous diploid, large-scale survey, under repressive conditions PMID:34764269
- RPS25B: repressible, homozygous diploid, large-scale survey, under repressive conditions PMID:34764269
- RPS4A: repressible, homozygous diploid, large-scale survey, under repressive conditions PMID:34764269
- RSR1: repressible, homozygous diploid, large-scale survey, under repressive conditions PMID:34764269
- RTG3: null, homozygous diploid, systematic mutation set, liquid synthetic complete medium PMID:20543849
- RTK1: repressible, homozygous diploid, large-scale survey, under repressive conditions PMID:34764269; null, homozygous diploid, systematic mutation set, liquid synthetic complete medium PMID:20543849
- RTT102: repressible, homozygous diploid, large-scale survey, under repressive conditions PMID:34764269
- RTT106: repressible, homozygous diploid, large-scale survey, under repressive conditions PMID:34764269
- RTT109: repressible, homozygous diploid, large-scale survey, under repressive conditions PMID:34764269
- SAC7 (Sac7p): null, homozygous diploid, systematic mutation set, liquid synthetic complete medium PMID:20543849
- SAK1: repressible, homozygous diploid, large-scale survey, under repressive conditions PMID:34764269
- SAM37: repressible, homozygous diploid, large-scale survey, under repressive conditions PMID:34764269
- SAP1: null, homozygous diploid, systematic mutation set, liquid synthetic complete medium PMID:20543849
- SAP10: null, homozygous diploid, systematic mutation set, liquid synthetic complete medium PMID:20543849; repressible, homozygous diploid, large-scale survey, under repressive conditions PMID:34764269
- SAP3: null, homozygous diploid, systematic mutation set, liquid synthetic complete medium PMID:20543849
- SAP5 (Sap5p): null, homozygous diploid, systematic mutation set, liquid synthetic complete medium PMID:20543849
- SAP6: null, homozygous diploid, systematic mutation set, liquid synthetic complete medium PMID:20543849
- SAP7: null, homozygous diploid, systematic mutation set, liquid synthetic complete medium PMID:20543849
- SAP8: null, homozygous diploid, systematic mutation set, liquid synthetic complete medium PMID:20543849
- SAP9: null, homozygous diploid, systematic mutation set, liquid synthetic complete medium PMID:20543849
- SAP98: null, homozygous diploid, systematic mutation set, liquid synthetic complete medium PMID:20543849
- SCW4: null, homozygous diploid, systematic mutation set, liquid synthetic complete medium PMID:20543849
- SDC1: repressible, homozygous diploid, large-scale survey, under repressive conditions PMID:34764269
- SDD3: null, homozygous diploid, systematic mutation set, liquid synthetic complete medium PMID:20543849
- SDH4: repressible, homozygous diploid, large-scale survey, under repressive conditions PMID:34764269
- SDS22: repressible, homozygous diploid, large-scale survey, under repressive conditions PMID:34764269
- SEC34 (Golgi transport complex subunit): repressible, homozygous diploid, large-scale survey, under repressive conditions PMID:34764269
- SEF1: null, homozygous diploid, systematic mutation set, liquid synthetic complete medium PMID:20543849
- SEM1: repressible, homozygous diploid, large-scale survey, under repressive conditions PMID:34764269
- SEN1: repressible, homozygous diploid, large-scale survey, under repressive conditions PMID:34764269
- SEN15: repressible, homozygous diploid, large-scale survey, under repressive conditions PMID:34764269
- SEP7 (septin): null, homozygous diploid, systematic mutation set, liquid synthetic complete medium PMID:20543849; repressible, homozygous diploid, large-scale survey, under repressive conditions PMID:34764269
- SET2: repressible, homozygous diploid, large-scale survey, under repressive conditions PMID:34764269
- SET3: null, homozygous diploid, systematic mutation set, liquid synthetic complete medium PMID:20543849
- SET6: null, homozygous diploid, systematic mutation set, liquid synthetic complete medium PMID:20543849
- SFL2: null, homozygous diploid, classical genetics, YPD medium at 37 deg C PMID:20023067
- SFT2: repressible, homozygous diploid, large-scale survey, under repressive conditions PMID:34764269
- SFU1: null, homozygous diploid, systematic mutation set, liquid synthetic complete medium PMID:20543849
- SGE1 (Sge1p): repressible, homozygous diploid, large-scale survey, under repressive conditions PMID:34764269
- SGF11: repressible, homozygous diploid, large-scale survey, under repressive conditions PMID:34764269
- SGS1: repressible, homozygous diploid, large-scale survey, under repressive conditions PMID:34764269
- SGT1: null, homozygous diploid, systematic mutation set, liquid synthetic complete medium PMID:20543849
- SHP1: repressible, homozygous diploid, large-scale survey, under repressive conditions PMID:34764269
- SID1: repressible, homozygous diploid, large-scale survey, under repressive conditions PMID:34764269
- SIT4: null, homozygous diploid, systematic mutation set, liquid synthetic complete medium PMID:20543849
- SIZ1: null, homozygous diploid, systematic mutation set, liquid synthetic complete medium PMID:20543849; repressible, homozygous diploid, large-scale survey, under repressive conditions PMID:34764269
- SKN2: null, homozygous diploid, systematic mutation set, liquid synthetic complete medium PMID:20543849
- SKY2: repressible, homozygous diploid, large-scale survey, under repressive conditions PMID:34764269
- SLA2: repressible, homozygous diploid, large-scale survey, under repressive conditions PMID:34764269
- SLD1: null, homozygous diploid, systematic mutation set, liquid synthetic complete medium PMID:20543849
- SMI1: null, homozygous diploid, systematic mutation set, liquid synthetic complete medium PMID:20543849
- SMP3: repressible, homozygous diploid, large-scale survey, under repressive conditions PMID:34764269
- SNF12: null, homozygous diploid, systematic mutation set, liquid synthetic complete medium PMID:20543849
- SNF2: repressible, homozygous diploid, large-scale survey, under repressive conditions PMID:34764269
- SNF4: null, homozygous diploid, systematic mutation set, liquid synthetic complete medium PMID:20543849; repressible, homozygous diploid, large-scale survey, under repressive conditions PMID:34764269
- SNQ2: null, homozygous diploid, systematic mutation set, liquid synthetic complete medium PMID:20543849
- SNT1: null, homozygous diploid, systematic mutation set, liquid synthetic complete medium PMID:20543849
- SOD4: repressible, homozygous diploid, large-scale survey, under repressive conditions PMID:34764269
- SOD6: null, homozygous diploid, systematic mutation set, liquid synthetic complete medium PMID:20543849
- SOK1: repressible, homozygous diploid, large-scale survey, under repressive conditions PMID:34764269
- SOL1: repressible, homozygous diploid, large-scale survey, under repressive conditions PMID:34764269
- SOX1: null, homozygous diploid, systematic mutation set, liquid synthetic complete medium PMID:20543849
- SOX2: null, homozygous diploid, systematic mutation set, liquid synthetic complete medium PMID:20543849
- SPC34: repressible, homozygous diploid, large-scale survey, under repressive conditions PMID:34764269
- SPF1: null, homozygous diploid, systematic mutation set, liquid synthetic complete medium PMID:20543849
- SPO22: repressible, homozygous diploid, large-scale survey, under repressive conditions PMID:34764269
- SPP1: repressible, homozygous diploid, large-scale survey, under repressive conditions PMID:34764269
- SPR1: null, homozygous diploid, systematic mutation set, liquid synthetic complete medium PMID:20543849
- SPR28: repressible, homozygous diploid, large-scale survey, under repressive conditions PMID:34764269
- SPS20: null, homozygous diploid, systematic mutation set, liquid synthetic complete medium PMID:20543849
- SPT3 (transcriptional regulator): repressible, homozygous diploid, large-scale survey, under repressive conditions PMID:34764269
- SPT4: repressible, homozygous diploid, large-scale survey, under repressive conditions PMID:34764269
- SRB9: repressible, homozygous diploid, large-scale survey, under repressive conditions PMID:34764269
- SRD1: null, homozygous diploid, systematic mutation set, liquid synthetic complete medium PMID:20543849
- SRR1: repressible, homozygous diploid, large-scale survey, under repressive conditions PMID:34764269; null, homozygous diploid, classical genetics PMID:36738218
- SRS1: repressible, homozygous diploid, large-scale survey, under repressive conditions PMID:34764269
- SSK2: null, homozygous diploid, systematic mutation set, liquid synthetic complete medium PMID:20543849; repressible, homozygous diploid, large-scale survey, under repressive conditions PMID:34764269
- SSN3: null, homozygous diploid, systematic mutation set, liquid synthetic complete medium PMID:20543849; repressible, homozygous diploid, large-scale survey, under repressive conditions PMID:34764269
- SSR1: repressible, homozygous diploid, large-scale survey, under repressive conditions PMID:34764269
- SST2: repressible, homozygous diploid, large-scale survey, under repressive conditions PMID:34764269
- SSU1: null, homozygous diploid, systematic mutation set, liquid synthetic complete medium PMID:20543849
- SSU81: null, homozygous diploid, systematic mutation set, liquid synthetic complete medium PMID:20543849
- STE11: repressible, homozygous diploid, large-scale survey, under repressive conditions PMID:34764269; null, homozygous diploid, systematic mutation set, liquid synthetic complete medium PMID:20543849
- STE13: null, homozygous diploid, systematic mutation set, liquid synthetic complete medium PMID:20543849
- STE2: null, homozygous diploid, systematic mutation set, liquid synthetic complete medium PMID:20543849
- STE23: repressible, homozygous diploid, large-scale survey, under repressive conditions PMID:34764269
- STE24: repressible, homozygous diploid, large-scale survey, under repressive conditions PMID:34764269
- STE3: null, homozygous diploid, systematic mutation set, liquid synthetic complete medium PMID:20543849
- STE50: repressible, homozygous diploid, large-scale survey, under repressive conditions PMID:34764269
- STN1: repressible, homozygous diploid, large-scale survey, under repressive conditions PMID:34764269
- STT4: null, homozygous diploid, systematic mutation set, liquid synthetic complete medium PMID:20543849
- STV1: repressible, homozygous diploid, large-scale survey, under repressive conditions PMID:34764269
- SWD3: repressible, homozygous diploid, large-scale survey, under repressive conditions PMID:34764269
- SWE1 (tyrosine protein kinase): repressible, homozygous diploid, large-scale survey, under repressive conditions PMID:34764269
- TAF12L: repressible, homozygous diploid, large-scale survey, under repressive conditions PMID:34764269
- TAF14: repressible, homozygous diploid, large-scale survey, under repressive conditions PMID:34764269
- TCC1: repressible, homozygous diploid, large-scale survey, under repressive conditions PMID:34764269
- TEA1: repressible, homozygous diploid, large-scale survey, under repressive conditions PMID:34764269; null, homozygous diploid, systematic mutation set, liquid synthetic complete medium PMID:20543849
- TEC1: repressible, homozygous diploid, large-scale survey, under repressive conditions PMID:34764269
- TEL1: repressible, homozygous diploid, large-scale survey, under repressive conditions PMID:34764269
- TGL99 (Tgl99p): null, homozygous diploid, systematic mutation set, liquid synthetic complete medium PMID:20543849
- TIF3: repressible, homozygous diploid, large-scale survey, under repressive conditions PMID:34764269
- TIM8 (protein transporter): repressible, homozygous diploid, large-scale survey, under repressive conditions PMID:34764269
- TIP120: null, homozygous diploid, systematic mutation set, liquid synthetic complete medium PMID:20543849; repressible, homozygous diploid, large-scale survey, under repressive conditions PMID:34764269
- TOK1: null, homozygous diploid, systematic mutation set, liquid synthetic complete medium PMID:20543849
- TOS1: null, homozygous diploid, systematic mutation set, liquid synthetic complete medium PMID:20543849
- TPD3: repressible, homozygous diploid, large-scale survey, under repressive conditions PMID:34764269
- TPK2: repressible, homozygous diploid, large-scale survey, under repressive conditions PMID:34764269
- TPS1: null, homozygous diploid, classical genetics, galactose medium at 37 deg C PMID:9683476; null, homozygous diploid, classical genetics, galactose or glycerol media at 42 deg C PMID:9683476; null, homozygous diploid, classical genetics, glucose, fructose, galactose, or glycerol media at 30 deg C PMID:9683476
- TRP2: null, homozygous diploid, systematic mutation set, liquid synthetic complete medium PMID:20543849
- TRY4: repressible, homozygous diploid, large-scale survey, under repressive conditions PMID:34764269; null, homozygous diploid, systematic mutation set, liquid synthetic complete medium PMID:20543849
- TRY5: null, homozygous diploid, systematic mutation set, liquid synthetic complete medium PMID:20543849
- TRY6: repressible, homozygous diploid, large-scale survey, under repressive conditions PMID:34764269
- TUS1: null, homozygous diploid, systematic mutation set, liquid synthetic complete medium PMID:20543849
- TVP18: null, homozygous diploid, systematic mutation set, liquid synthetic complete medium PMID:20543849
- TYE7: null, homozygous diploid, systematic mutation set, liquid synthetic complete medium PMID:20543849
- UBC13: repressible, homozygous diploid, large-scale survey, under repressive conditions PMID:34764269
- UBC7: null, homozygous diploid, systematic mutation set, liquid synthetic complete medium PMID:20543849
- UBP13: repressible, homozygous diploid, large-scale survey, under repressive conditions PMID:34764269
- UBR1: null, homozygous diploid, systematic mutation set, liquid synthetic complete medium PMID:20543849
- UBR2: repressible, homozygous diploid, large-scale survey, under repressive conditions PMID:34764269
- UGA3: repressible, homozygous diploid, large-scale survey, under repressive conditions PMID:34764269
- UGA32: repressible, homozygous diploid, large-scale survey, under repressive conditions PMID:34764269; null, homozygous diploid, systematic mutation set, liquid synthetic complete medium PMID:20543849
- ULP3: repressible, homozygous diploid, large-scale survey, under repressive conditions PMID:34764269
- UME6: repressible, homozygous diploid, large-scale survey, under repressive conditions PMID:34764269
- UPC2 (Upc2p): repressible, homozygous diploid, large-scale survey, under repressive conditions PMID:34764269
- USO5: repressible, homozygous diploid, large-scale survey, under repressive conditions PMID:34764269
- UTR2: null, homozygous diploid, systematic mutation set, liquid synthetic complete medium PMID:20543849
- UTR4: repressible, homozygous diploid, large-scale survey, under repressive conditions PMID:34764269
- VAN1 (Van1p): null, homozygous diploid, systematic mutation set, liquid synthetic complete medium PMID:20543849
- VHR1: repressible, homozygous diploid, large-scale survey, under repressive conditions PMID:34764269
- VID27: null, homozygous diploid, systematic mutation set, liquid synthetic complete medium PMID:20543849
- VMA2: repressible, homozygous diploid, large-scale survey, under repressive conditions PMID:34764269
- VPH2: repressible, homozygous diploid, large-scale survey, under repressive conditions PMID:34764269
- VPS11 (tethering complex subunit): reduction of function, heterozygous diploid, classical genetics, liquid YPD PMID:16215175
- VPS15 (ubiquitin-binding serine/threonine protein kinase): repressible, homozygous diploid, large-scale survey, under repressive conditions PMID:34764269
- VPS34: repressible, homozygous diploid, large-scale survey, under repressive conditions PMID:34764269
- VPS51: repressible, homozygous diploid, large-scale survey, under repressive conditions PMID:34764269
- VPS52: repressible, homozygous diploid, large-scale survey, under repressive conditions PMID:34764269
- WAR1: repressible, homozygous diploid, large-scale survey, under repressive conditions PMID:34764269
- WOR2: null, homozygous diploid, systematic mutation set, liquid synthetic complete medium PMID:20543849; repressible, homozygous diploid, large-scale survey, under repressive conditions PMID:34764269
- XOG1: null, homozygous diploid, classical genetics PMID:36738218; null, homozygous diploid, systematic mutation set, liquid synthetic complete medium PMID:20543849
- XYL2: repressible, homozygous diploid, large-scale survey, under repressive conditions PMID:34764269
- YCK22: repressible, homozygous diploid, large-scale survey, under repressive conditions PMID:34764269
- YCP4 (flavodoxin-like fold family protein): null, homozygous diploid, systematic mutation set, liquid synthetic complete medium PMID:20543849
- YDJ1 (type I HSP40 co-chaperone): repressible, homozygous diploid, large-scale survey, under repressive conditions PMID:34764269
- YEA4: null, homozygous diploid, systematic mutation set, liquid synthetic complete medium PMID:20543849
- YGK3: repressible, homozygous diploid, large-scale survey, under repressive conditions PMID:34764269
- YHB1: null, homozygous diploid, systematic mutation set, liquid synthetic complete medium PMID:20543849
- YHB5: null, homozygous diploid, systematic mutation set, liquid synthetic complete medium PMID:20543849
- YOX1: null, homozygous diploid, systematic mutation set, liquid synthetic complete medium PMID:20543849
- YPK1: repressible, homozygous diploid, large-scale survey, under repressive conditions PMID:34764269
- YPP1: repressible, homozygous diploid, large-scale survey, under repressive conditions PMID:34764269
- YPS7: repressible, homozygous diploid, large-scale survey, under repressive conditions PMID:34764269; null, homozygous diploid, systematic mutation set, liquid synthetic complete medium PMID:20543849
- YPT52: repressible, homozygous diploid, large-scale survey, under repressive conditions PMID:34764269
- YPT53: repressible, homozygous diploid, large-scale survey, under repressive conditions PMID:34764269
- YPT7: null, homozygous diploid, systematic mutation set, liquid synthetic complete medium PMID:20543849; repressible, homozygous diploid, large-scale survey, under repressive conditions PMID:34764269
- YPT72: repressible, homozygous diploid, large-scale survey, under repressive conditions PMID:34764269; null, homozygous diploid, systematic mutation set, liquid synthetic complete medium PMID:20543849
- YSA1 (ADP-ribose diphosphatase): repressible, homozygous diploid, large-scale survey, under repressive conditions PMID:34764269
- YSY6: repressible, homozygous diploid, large-scale survey, under repressive conditions PMID:34764269
- YWP1: repressible, homozygous diploid, large-scale survey, under repressive conditions PMID:34764269; null, homozygous diploid, systematic mutation set, liquid synthetic complete medium PMID:20543849
- ZCF1 (Zcf1p): repressible, homozygous diploid, large-scale survey, under repressive conditions PMID:34764269; null, homozygous diploid, systematic mutation set, liquid synthetic complete medium PMID:20543849
- ZCF15: null, homozygous diploid, systematic mutation set, liquid synthetic complete medium PMID:20543849
- ZCF19: repressible, homozygous diploid, large-scale survey, under repressive conditions PMID:34764269
- ZCF2: null, homozygous diploid, systematic mutation set, liquid synthetic complete medium PMID:20543849
- ZCF20: repressible, homozygous diploid, large-scale survey, under repressive conditions PMID:34764269
- ZCF22 (Zcf22p): null, homozygous diploid, systematic mutation set, liquid synthetic complete medium PMID:20543849
- ZCF24: null, homozygous diploid, systematic mutation set, liquid synthetic complete medium PMID:20543849
- ZCF25: repressible, homozygous diploid, large-scale survey, under repressive conditions PMID:34764269
- ZCF26: null, homozygous diploid, systematic mutation set, liquid synthetic complete medium PMID:20543849
- ZCF27: null, homozygous diploid, systematic mutation set, liquid synthetic complete medium PMID:20543849; repressible, homozygous diploid, large-scale survey, under repressive conditions PMID:34764269
- ZCF28: repressible, homozygous diploid, large-scale survey, under repressive conditions PMID:34764269
- ZCF29 (Zcf29p): repressible, homozygous diploid, large-scale survey, under repressive conditions PMID:34764269
- ZCF3: repressible, homozygous diploid, large-scale survey, under repressive conditions PMID:34764269
- ZCF30 (Zcf30p): null, homozygous diploid, systematic mutation set, liquid synthetic complete medium PMID:20543849; repressible, homozygous diploid, large-scale survey, under repressive conditions PMID:34764269
- ZCF32: null, homozygous diploid, systematic mutation set, liquid synthetic complete medium PMID:20543849
- ZCF6 (Zcf6p): null, homozygous diploid, systematic mutation set, liquid synthetic complete medium PMID:20543849; repressible, homozygous diploid, large-scale survey, under repressive conditions PMID:34764269
- ZCF7: repressible, homozygous diploid, large-scale survey, under repressive conditions PMID:34764269
- ZCF8: null, homozygous diploid, systematic mutation set, liquid synthetic complete medium PMID:20543849
- ZFU2: repressible, homozygous diploid, large-scale survey, under repressive conditions PMID:34764269
- ZNC1: repressible, homozygous diploid, large-scale survey, under repressive conditions PMID:34764269; null, homozygous diploid, systematic mutation set, liquid synthetic complete medium PMID:20543849
- ZRC1: null, homozygous diploid, systematic mutation set, liquid synthetic complete medium PMID:20543849
- ZRT101: null, homozygous diploid, systematic mutation set, liquid synthetic complete medium PMID:20543849
- ZSF1: null, homozygous diploid, systematic mutation set, liquid synthetic complete medium PMID:20543849
